GO term: iron-sulfur cluster chaperone activity
Species: Sus scrofa
Database: Gene Ontology annotations
Description: Binding to an iron-sulfur cluster and delivering it to an acceptor molecule.
Identifier: GO:0140132
Synonyms: iron-sulfur cluster carrier activity
Parent terms: is a metallochaperone activity
Aspect: molecular function
Evidence codes: IEA electronic annotation

Genes annotated directly (3):
- GLRX5 (glutaredoxin 5): enables, IEA
- ISCU (iron-sulfur cluster assembly enzyme): enables, IEA
- GLRX3 (glutaredoxin 3): enables, IEA
